Gene list: Natural Killer T (NKT) cell:Peripheral Blood
Species: Homo sapiens
Database: Enrichr library CellMarker Augmented 2021
Set type: marker genes of a cell type
Resource: http://biocc.hrbmu.edu.cn/CellMarker/

Genes (11):
NCAM1 CD8A FCGR3B CD3E FCGR3A PTPRC CD8B ZNF683 CD3G CD3D KLRB1
